# Cancer of kidney and renal pelvis

Organism: Homo sapiens
Source: Enrichr library PheWeb 2019
Set type: genes mapped to variants associated with a trait
Resource: http://pheweb.sph.umich.edu/

Genes (21):
APOL3, CHN2, CNTN4, CPVL, CSMD1, ERICH1, FSIP1, KLHL25, LGI2, LINC01545, MREG, MTRNR2L11, PTP4A3, RP2, SHISA9, SLC13A5, SLC35F5, SLITRK6, TAFA5, TLN2, TRIB2
